Pathway: Insulin effects increased synthesis of Xylulose-5-Phosphate
Species: Rattus norvegicus
Database: Reactome, Enrichment Map gene sets
Identifier: 10184539
Note: members projected from human orthologs

Genes (2):
Taldo1, Tkt
